TG(20:1(11Z)/22:5(4Z,7Z,10Z,13Z,16Z)/22:2(13Z,16Z))
Homo sapiens, Harmonizome dataset HMDB Metabolites of Enzymes

Link: http://www.hmdb.ca/metabolites/HMDB50727
Set type: metabolite
Association: protein-metabolite associations by manual literature curation
Measurement: association by literature curation

Genes (34):
APOA4 PNLIPRP1 LIPF APOB CPT1B PNPLA4 CPT1A APOC3 CES1 MTTP CD36 MOGAT3 APOA5 LIPC CETP CEL LPL PNPLA3 APOE CPT2 LIPA LIPE LIPG DGAT2 DGAT1
PNLIP APOA1 SLC27A1 MOGAT2 PNLIPRP2 MOGAT1 P4HB MGLL PLB1
